Gene list: Aortic supravalvular stenosis
Species: Homo sapiens
Database: Enrichr library Rare Diseases GeneRIF Gene Lists
Set type: genes associated with a disease
Resource: https://www.ncbi.nlm.nih.gov/gene/about-generif

Genes (33):
- ELN (elastin)
- HIP1 (huntingtin interacting protein 1)
- NCF1 (neutrophil cytosolic factor 1)
- GTF2IRD1 (GTF2I repeat domain containing 1)
- CLIP2 (CAP-Gly domain containing linker protein 2)
- NSUN5 (NOP2/Sun RNA methyltransferase 5)
- RUNX2 (RUNX family transcription factor 2)
- BAZ1B (bromodomain adjacent to zinc finger domain 1B)
- SMARCA5 (SNF2 related chromatin remodeling ATPase 5)
- YWHAG (tyrosine 3-monooxygenase/tryptophan 5-monooxygenase activation protein gamma)
- GABRA1 (gamma-aminobutyric acid type A receptor subunit alpha1)
- GTF2IRD2 (GTF2I repeat domain containing 2)
- LIMK1 (LIM domain kinase 1)
- MIR29A (microRNA 29a)
- TRIM50 (tripartite motif containing 50)
- BCL7B (BAF chromatin remodeling complex subunit BCL7B)
- GTF2I (general transcription factor IIi)
- RUNX1 (RUNX family transcription factor 1)
- STX1A (syntaxin 1A)
- DEL7Q11.23 (Chromosome 7q11.23 deletion syndrome, distal, 1.2Mb)
- HSPB1 (heat shock protein family B (small) member 1)
- TRPC3 (transient receptor potential cation channel subfamily C member 3)
- RCC1L (RCC1 like)
- PCNA (proliferating cell nuclear antigen)
- SPDYE1 (speedy/RINGO cell cycle regulator family member E1)
- RB1 (RB transcriptional corepressor 1)
- MIR29C (microRNA 29c)
- SERPINA1 (serpin family A member 1)
- BUD23 (BUD23 rRNA methyltransferase and ribosome maturation factor)
- MAGI2 (membrane associated guanylate kinase, WW and PDZ domain containing 2)
- TRIM73 (tripartite motif containing 73)
- TRIM74 (tripartite motif containing 74)
- LGALS3 (galectin 3)
